# GOBP_IMMUNE_SYSTEM_DEVELOPMENT

Organism: Homo sapiens
Source: MSigDB 2026.2.Hs, GO biological process

immune system development

Members (122):
- ACOD1 (aconitate decarboxylase 1)
- ADAM17 (ADAM metallopeptidase domain 17)
- AICDA (activation induced cytidine deaminase)
- AIRE (autoimmune regulator)
- ARTN (artemin)
- BAP1 (BRCA1 associated deubiquitinase 1)
- BATF (basic leucine zipper ATF-like transcription factor)
- BTLA (B and T lymphocyte associated)
- CACNA1C (calcium voltage-gated channel subunit alpha1 C)
- CCR6 (C-C motif chemokine receptor 6)
- CD40LG (CD40 ligand)
- CDH17 (cadherin 17)
- CITED2 (Cbp/p300 interacting transactivator with ED-rich tail 2)
- CLC (Charcot-Leyden crystal galectin)
- CLCF1 (cardiotrophin like cytokine factor 1)
- CTNNBL1 (catenin beta like 1)
- CXCR5 (C-X-C motif chemokine receptor 5)
- CYREN (cell cycle regulator of NHEJ)
- DCAF1 (DDB1 and CUL4 associated factor 1)
- EPHB3 (EPH receptor B3)
- EXOSC3 (exosome component 3)
- EXOSC6 (exosome component 6)
- FADD (Fas associated via death domain)
- FGF10 (fibroblast growth factor 10)
- FOXE1 (forkhead box E1)
- FOXI3 (forkhead box I3)
- FOXJ1 (forkhead box J1)
- FOXN1 (forkhead box N1)
- FOXP3 (forkhead box P3)
- GATA3 (GATA binding protein 3)
- HAND2 (heart and neural crest derivatives expressed 2)
- HAVCR2 (hepatitis A virus cellular receptor 2)
- HES1 (hes family bHLH transcription factor 1)
- HLA-B (major histocompatibility complex, class I, B)
- HLA-E (major histocompatibility complex, class I, E)
- HLA-G (major histocompatibility complex, class I, G)
- HMCES (5-hydroxymethylcytosine binding, ES cell specific)
- HMGB1 (high mobility group box 1)
- HMGB2 (high mobility group box 2)
- HSPD1 (heat shock protein family D (Hsp60) member 1)
- ICOS (inducible T cell costimulator)
- IL10 (interleukin 10)
- IL2RA (interleukin 2 receptor subunit alpha)
- IL4 (interleukin 4)
- IRAK3 (interleukin 1 receptor associated kinase 3)
- KMT5B (lysine methyltransferase 5B)
- KMT5C (lysine methyltransferase 5C)
- LGALS9 (galectin 9)
- LIG4 (DNA ligase 4)
- LILRB2 (leukocyte immunoglobulin like receptor B2)
- LILRB4 (leukocyte immunoglobulin like receptor B4)
- LRP5 (LDL receptor related protein 5)
- LRRC17 (leucine rich repeat containing 17)
- LTBR (lymphotoxin beta receptor)
- LYN (LYN proto-oncogene, Src family tyrosine kinase)
- MAD2L2 (mitotic arrest deficient 2 like 2)
- MCM3AP (minichromosome maintenance complex component 3 associated protein)
- MLH1 (mutL homolog 1)
- MSH2 (mutS homolog 2)
- MSH3 (mutS homolog 3)
- MSH6 (mutS homolog 6)
- NBN (nibrin)
- NCAPH (non-SMC condensin I complex subunit H)
- NFKBIZ (NFKB inhibitor zeta)
- NHEJ1 (non-homologous end joining factor 1)
- NKX2-5 (NK2 homeobox 5)
- NR5A2 (nuclear receptor subfamily 5 group A member 2)
- PARP3 (poly(ADP-ribose) polymerase family member 3)
- PAXIP1 (PAX interacting protein 1)
- PCID2 (PCI domain containing 2)
- PCYT1A (phosphate cytidylyltransferase 1A, choline)
- PDPN (podoplanin)
- PHLPP1 (PH domain and leucine rich repeat protein phosphatase 1)
- PITX2 (paired like homeodomain 2)
- PMS2 (PMS1 homolog 2, mismatch repair system component)
- POLL (DNA polymerase lambda)
- POLQ (DNA polymerase theta)
- PRDM16 (PR/SET domain 16)
- PRKDC (protein kinase, DNA-activated, catalytic subunit)
- PSG9 (pregnancy specific beta-1-glycoprotein 9)
- PTPRC (protein tyrosine phosphatase receptor type C)
- RAG1 (recombination activating 1)
- RAG2 (recombination activating 2)
- RET (ret proto-oncogene)
- REV1 (REV1 DNA directed polymerase)
- RIF1 (replication timing regulatory factor 1)
- RIPK3 (receptor interacting serine/threonine kinase 3)
- RNF168 (ring finger protein 168)
- RNF8 (ring finger protein 8)
- RORC (RAR related orphan receptor C)
- SAMHD1 (SAM and HD domain containing deoxynucleoside triphosphate triphosphohydrolase 1)
- SANBR (SANT and BTB domain regulator of CSR)
- SBDS (SBDS ribosome maturation factor)
- SHH (sonic hedgehog signaling molecule)
- SHLD1 (shieldin complex subunit 1)
- SHLD2 (shieldin complex subunit 2)
- SHLD3 (shieldin complex subunit 3)
- SIX1 (SIX homeobox 1)
- SLC15A4 (solute carrier family 15 member 4)
- SMC2 (structural maintenance of chromosomes 2)
- SMC4 (structural maintenance of chromosomes 4)
- SOD1 (superoxide dismutase 1)
- SUPT6H (SPT6 homolog, histone chaperone and transcription elongation factor)
- TBX1 (T-box transcription factor 1)
- TCF21 (transcription factor 21)
- TCF3 (transcription factor 3)
- TFRC (transferrin receptor)
- TGFB1 (transforming growth factor beta 1)
- TGFBR1 (transforming growth factor beta receptor 1)
- TGFBR2 (transforming growth factor beta receptor 2)
- TNFAIP3 (TNF alpha induced protein 3)
- TNFRSF14 (TNF receptor superfamily member 14)
- TNFSF13 (TNF superfamily member 13)
- TNFSF4 (TNF superfamily member 4)
- TP53 (tumor protein p53)
- TP53BP1 (tumor protein p53 binding protein 1)
- TRAF3IP2 (TRAF3 interacting protein 2)
- XRCC4 (X-ray repair cross complementing 4)
- YY1 (YY1 transcription factor)
- ZBTB1 (zinc finger and BTB domain containing 1)
- ZBTB16 (zinc finger and BTB domain containing 16)
- ZBTB46 (zinc finger and BTB domain containing 46)

Exact source: GO:0002520
